Gene set: Negative regulation of the PI3K/AKT network
Species: Homo sapiens
Database: Harmonizome dataset Reactome Pathways 2024
Link: https://reactome.org/PathwayBrowser/#/R-HSA-199418
Set type: pathway
Association: protein-pathway associations from curated pathways
Measurement: association by literature curation

Genes (118):
AKT1, AKT2, AKT3, AREG, BDNF, BTC, CD19, CD28, CD80, CD86, EGF, EGFR, EPGN, ERBB2, ERBB3, ERBB4, EREG, ESR1, ESR2, FGF1, FGF10, FGF16, FGF17, FGF18, FGF19,
FGF2, FGF20, FGF22, FGF23, FGF3, FGF4, FGF5, FGF6, FGF7, FGF8, FGF9, FGFR1, FGFR2, FGFR3, FGFR4, FLT3, FLT3LG, FRS2, FYN, GAB1, GAB2, GRB2, HBEGF, HGF, ICOS,
IER3, IL1RAP, IL33, IL33R, INS, INSR, IRAK1, IRAK4, IRS1, IRS2, KIT, KITLG, KL, KLB, LCK, MAPK1, MAPK3, MET, MYD88, NRG1, NRG2, NRG3, NRG4, NTF3, NTF4,
NTRK2, NTRK3, PDGFA, PDGFB, PDGFRA, PDGFRB, PHLPP1, PHLPP2, PIK3AP1, PIK3CA, PIK3CB, PIK3CD, PIK3R1, PIK3R2, PIK3R3, PIP4K2A, PIP4K2B, PIP4K2C, PIP5K1A, PIP5K1B, PIP5K1C, PPP2CA, PPP2CB, PPP2R1A, PPP2R1B,
PPP2R5A, PPP2R5B, PPP2R5C, PPP2R5D, PPP2R5E, PTEN, PTPN11, RAC1, RAC2, RHOG, SRC, STRN, TGFA, THEM4, TRAF6, TRAT1, TRIB3, VAV1
